microRNA set: HIST2H3A
Species: Homo sapiens
Database: miEAA, miRTarBase mature

microRNAs (39):
hsa-miR-1-3p, hsa-miR-1261, hsa-miR-1276, hsa-miR-1293, hsa-miR-146a-3p, hsa-miR-15b-5p, hsa-miR-17-5p, hsa-miR-186-5p, hsa-miR-1915-3p, hsa-miR-193b-3p, hsa-miR-194-5p, hsa-miR-27b-3p, hsa-miR-299-3p, hsa-miR-320a-3p, hsa-miR-320b, hsa-miR-324-5p, hsa-miR-34a-5p, hsa-miR-361-3p, hsa-miR-363-5p, hsa-miR-4483, hsa-miR-455-3p, hsa-miR-4766-5p, hsa-miR-497-5p, hsa-miR-5004-3p, hsa-miR-5693,
hsa-miR-615-3p, hsa-miR-652-3p, hsa-miR-6745, hsa-miR-6748-5p, hsa-miR-6756-5p, hsa-miR-6759-5p, hsa-miR-6766-5p, hsa-miR-6793-5p, hsa-miR-6822-3p, hsa-miR-760, hsa-miR-769-3p, hsa-miR-7850-5p, hsa-miR-8057, hsa-miR-93-5p
